Organism: Danio rerio
Source: FishEnrichr library Phenotype GeneRIF Predicted zscore
Set type: genes predicted for the term from their co-expression with genes already linked to it

Genes (55):
aqp1a.1, cap1, cebp1, cebpa, cnn2, cxcl8a, dll4, ednraa, egfl7, enpp2, erg, flt4, fosab, fosl2, foxl2a, gadd45aa, gpr132b, gpr84, havcr1, hmox1a, ifng1r, il1b, il6, jag1b, jdp2b,
klf6a, lyve1b, mab21l2, mafba, myb, npsn, nrarpa, pmaip1, pth4, rab1ab, rac2, rap1b, slc7a7, smad3a, sox17, sox18, sox7, spi1b, stab2, tfec, tgfb1a, tie1, tmem88a, tnfa, tnfb,
tnfrsf1a, trpv1, tspan36, urp1, usb1

Gene set: neutrophil progenitor cell
